Organism: Homo sapiens
Source: Harmonizome dataset Pathway Commons Protein-Protein Interactions
Set type: interacting protein
Association: protein-protein associations from low-throughput or high-throughput protein-protein interaction data
Measurement: association by data aggregation

Genes (57):
ACVR2A ADPGK ANXA7 APLP1 BAMBI BMP15 BMPR1A BMPR1B BMPR2 BTBD2 CDKN1A CDKN2C CRELD1 CRIPTO DLEU1 DNM2 FKBP1A FOXG1 FXYD6 GADD45G HRAS ILF3 KDM1A KIF22 LSM3
MAP3K7 MAP3K7CL MOB4 MPHOSPH6 MYCBP NDUFB9 NRAS ORAI2 PABPC4 PAFAH1B3 PCDHA4 PCYT2 PMF1 PRKRA PSMD11 RAB27A RRAS RSRC1 S100A8 SAT1 SERPINB9 SMAD1 SMAD2 SMAD3 SMAD9
SMN2 SMPD3 SNRPG STRN4 TK1 TRIB3 WASHC3

Gene list: GDF9
growth differentiation factor 9. This gene encodes a member of the transforming growth factor-beta superfamily. The encoded preproprotein is processed into a secreted factor that is required for ovarian folliculogenesis. Alternative splicing results in multiple transcript variants. [provided by RefSeq, Jan 2014] (NCBI Entrez Gene Database, 2661)
Link: http://www.ncbi.nlm.nih.gov/gene/2661
